# M2 macrophage, Cornea

Organism: Homo sapiens
Source: CellMarker 2.0
Tissue: Cornea
Condition: normal

Marker genes (2):
- CD163 (CD163 molecule): experiment (PMID 34182556)
- MRC1 (mannose receptor C-type 1): reported as CD206; experiment (PMID 34182556)

Cell Ontology: CL:0000890
Papers: Time- and Stimulus-Dependent Characteristics of Innate Immune Cells in Organ-Cultured Human Corneal Tissue. Journal of innate immunity 2021 (PMID 34182556)
